Organism: Rattus norvegicus
Source: Alliance of Genome Resources disease annotations
Evidence codes: IEA electronic annotation

Associated genes (8):
- Acvr1 (activin A receptor type 1): implicated via orthology, IEA based on ACVR1 (Hsa), Acvr1 (Mmu), sax (Dme)
- Acvrl1 (activin A receptor like type 1): implicated via orthology, IEA based on sax (Dme)
- Bmp4 (bone morphogenetic protein 4): implicated via orthology, IEA based on Bmp4 (Mmu)
- Bmp5 (bone morphogenetic protein 5): implicated via orthology, IEA based on gbb (Dme)
- Bmp6 (bone morphogenetic protein 6): implicated via orthology, IEA based on gbb (Dme)
- Bmp7 (bone morphogenetic protein 7): implicated via orthology, IEA based on gbb (Dme)
- Bmp8a (bone morphogenetic protein 8a): implicated via orthology, IEA based on gbb (Dme)
- Bmp8b (bone morphogenetic protein 8b): implicated via orthology, IEA based on gbb (Dme)

Disease: fibrodysplasia ossificans progressiva
A connective tissue disease that is characterized by progressive ossification of skeletal muscle, fascia, tendons, and ligaments and has material basis in heterozygous mutation in the ACVR1 gene.
Identifier: DOID:13374
Synonyms: ACVR1-RELATED CONDITION; FOP; myositis ossificans progressiva; progressive myositis ossificans; progressive ossifying myositis; stone man syndrome
Parent terms: is a autosomal dominant disease; is a connective tissue disease
